Curated Gene Ontology annotations of one organism
Evidence codes: ISS sequence or structural similarity

symbiont-mediated disruption of host cell PML body (biological process, GO:0075342)
- BICP0 (E3 ubiquitin-protein ligase ICP0): involved in, ISS in interaction with taxon 9606

Organism: Bovine herpesvirus type 1.2 strain K22
